Disease: primary ciliary dyskinesia 12
Species: Danio rerio
Database: Alliance of Genome Resources disease annotations
Description: A primary ciliary dyskinesia that is characterized by reduced exercise tolerance, chronic wet cough, recurrent respiratory infections, bronchiectasis, and nasal symptoms, and has material basis in homozygous mutation in the RSPH9 gene on chromosome 6p21.
Identifier: DOID:0110601
Synonyms: CILD12; primary ciliary dyskinesia 12, without situs inversus; RSPH9-RELATED DISORDER
Parent terms: is a primary ciliary dyskinesia
Evidence codes: IEA electronic annotation

Associated genes (1):
- rsph9 (radial spoke head component 9): implicated via orthology, IEA based on RSPH9 (Hsa)
